# GO0007155 cell adhesion

Organism: Homo sapiens
Source: miEAA, miRWalk GO mature

microRNAs (185):
hsa-miR-877-5p, hsa-miR-421, hsa-miR-21-5p, hsa-miR-877-3p, hsa-miR-181c-5p, hsa-miR-378a-3p, hsa-miR-596, hsa-miR-661, hsa-miR-132-3p, hsa-miR-20a-5p, hsa-miR-22-3p, hsa-miR-24-3p, hsa-miR-200c-3p, hsa-miR-96-5p, hsa-miR-27b-5p, hsa-miR-92b-3p, hsa-miR-200a-3p, hsa-miR-320b, hsa-miR-500a-3p, hsa-miR-320c, hsa-miR-548q, hsa-miR-335-5p, hsa-miR-138-5p, hsa-miR-200b-3p, hsa-miR-504-5p,
hsa-miR-205-5p, hsa-miR-590-3p, hsa-miR-184, hsa-miR-3928-3p, hsa-miR-18a-3p, hsa-miR-223-3p, hsa-miR-15b-5p, hsa-miR-24-2-5p, hsa-miR-32-5p, hsa-miR-103a-3p, hsa-miR-197-3p, hsa-miR-196b-5p, hsa-miR-126-5p, hsa-miR-423-3p, hsa-miR-181d-5p, hsa-miR-1226-3p, hsa-miR-141-3p, hsa-miR-365a-3p, hsa-miR-15a-5p, hsa-miR-320a-3p, hsa-miR-149-5p, hsa-miR-524-5p, hsa-miR-3200-3p, hsa-miR-330-5p, hsa-miR-185-5p,
hsa-miR-195-5p, hsa-miR-25-3p, hsa-miR-532-3p, hsa-miR-128-3p, hsa-miR-1-3p, hsa-let-7c-5p, hsa-miR-133a-3p, hsa-miR-26b-3p, hsa-let-7a-5p, hsa-miR-133b, hsa-miR-135a-5p, hsa-miR-137-3p, hsa-miR-217-5p, hsa-miR-10a-5p, hsa-miR-450b-5p, hsa-miR-192-5p, hsa-miR-10b-5p, hsa-miR-29b-3p, hsa-miR-7-5p, hsa-miR-181a-5p, hsa-miR-19b-1-5p, hsa-miR-148a-3p, hsa-miR-193b-3p, hsa-mir-31, hsa-miR-505-3p,
hsa-miR-769-3p, hsa-miR-429, hsa-miR-484, hsa-miR-199a-5p, hsa-miR-204-5p, hsa-let-7e-5p, hsa-miR-30c-5p, hsa-miR-130b-3p, hsa-miR-130b-5p, hsa-miR-373-3p, hsa-miR-361-5p, hsa-miR-30a-3p, hsa-miR-93-5p, hsa-miR-29c-3p, hsa-miR-326, hsa-miR-31-5p, hsa-miR-33a-5p, hsa-miR-423-5p, hsa-miR-342-3p, hsa-miR-339-5p, hsa-miR-346, hsa-miR-18b-5p, hsa-let-7f-5p, hsa-miR-183-5p, hsa-miR-17-5p,
hsa-miR-122-5p, hsa-miR-98-5p, hsa-miR-101-3p, hsa-miR-92a-3p, hsa-miR-106a-5p, hsa-miR-331-3p, hsa-miR-324-3p, hsa-miR-671-5p, hsa-miR-107, hsa-miR-93-3p, hsa-miR-140-3p, hsa-miR-652-3p, hsa-miR-155-5p, hsa-let-7d-5p, hsa-let-7b-5p, hsa-miR-374b-5p, hsa-miR-769-5p, hsa-miR-19a-3p, hsa-miR-9-5p, hsa-miR-125a-5p, hsa-miR-99b-5p, hsa-miR-16-1-3p, hsa-miR-199b-5p, hsa-miR-500a-5p, hsa-miR-23b-3p,
hsa-miR-3620-3p, hsa-miR-203a-3p, hsa-miR-34a-5p, hsa-miR-296-3p, hsa-miR-106b-5p, hsa-miR-935, hsa-miR-299-5p, hsa-miR-29a-3p, hsa-miR-328-3p, hsa-miR-125b-5p, hsa-miR-23a-3p, hsa-miR-148b-3p, hsa-miR-17-3p, hsa-miR-30e-5p, hsa-miR-1260b, hsa-miR-520c-3p, hsa-miR-3176, hsa-miR-324-5p, hsa-miR-215-5p, hsa-miR-1227-3p, hsa-miR-1256, hsa-miR-27a-3p, hsa-miR-559, hsa-miR-186-5p, hsa-miR-30b-5p,
hsa-miR-26a-5p, hsa-miR-26b-5p, hsa-miR-15b-3p, hsa-miR-449a, hsa-miR-760, hsa-miR-16-5p, hsa-miR-214-3p, hsa-miR-744-5p, hsa-miR-182-5p, hsa-miR-142-3p, hsa-miR-615-3p, hsa-miR-18a-5p, hsa-miR-30a-5p, hsa-miR-196a-5p, hsa-miR-194-5p, hsa-miR-375-3p, hsa-miR-146a-5p, hsa-miR-218-5p, hsa-miR-210-3p, hsa-miR-222-3p, hsa-miR-151a-3p, hsa-miR-1229-3p, hsa-miR-1914-5p, hsa-miR-27b-3p, hsa-miR-20b-5p,
hsa-miR-940, hsa-miR-126-3p, hsa-miR-100-5p, hsa-miR-135b-5p, hsa-miR-130a-3p, hsa-miR-1301-3p, hsa-miR-221-3p, hsa-miR-145-5p, hsa-miR-124-3p, hsa-miR-455-3p
